pronephric glomerulus
Danio rerio, ZFIN single-gene phenotypes, by affected structure or process

Paired highly vascularized structures of the pronephros which are fused at the midline.  Responsible for blood filtration and begins to function between 40 and 48hpf.

Identifier: ZFA:0001557
Synonyms: pronephric glomera; pronephric glomeruli; pronephric glomus 
Parent terms: is a anatomical entity; is a multi-tissue structure; part of pronephros
Child terms with annotated genes: pronephric podocyte (52); pronephric glomerular capillary (11); pronephric glomerular basement membrane (16)
Aspect: zebrafish anatomy

Genes whose perturbation gives this phenotype (115):
- abrab (actin binding Rho activating protein b): (cystic) li1Tg + MO1-abrab ZDB-PUB-130905-7; (split bilaterally) li1Tg + MO1-abrab ZDB-PUB-130905-7
- abtb1 (ankyrin repeat and BTB domain containing 1): (podocyte foot morphology) ki1Tg + MO1-abtb1 + MO4-tp53 ZDB-PUB-200905-9; (decreased amount) ki1Tg + MO2-abtb1 + MO4-tp53 ZDB-PUB-200905-9; (vascular endothelium deformed) ki1Tg + MO1-abtb1 + MO4-tp53 ZDB-PUB-200905-9; 1 more
- acp1 (acid phosphatase 1): (spatial pattern) WT + MO1-acp1 ZDB-PUB-161207-4
- arl13b (ARF like GTPase 13B): (cystic) arl13b<hi459Tg/hi459Tg> ZDB-PUB-091120-47
- bmp4 (bone morphogenetic protein 4): (morphology) WT + MO4-bmp4 ZDB-PUB-080306-31; (morphology) WT + MO2-bmp4 ZDB-PUB-080306-31
- bnc2 (basonuclin zinc finger protein 2): (cystic) li1Tg + MO1-bnc2 ZDB-PUB-190507-29
- cacna1c (calcium voltage-gated channel subunit alpha1 C): (unfused from pronephric glomerulus) cacna1c<m458> ZDB-PUB-020402-11
- cc2d2a (coiled-coil and C2 domain containing 2A): (dilated) cc2d2a<w38/w38>; li1Tg ZDB-PUB-151021-1
- ccdc40 (coiled-coil domain 40 molecular ruler complex subunit): (increased size) ccdc40<to237b/to237b> ZDB-PUB-080124-12; (decreased thickness) ccdc40<to237b/to237b> ZDB-PUB-070629-15
- ccm2 (CCM2 scaffold protein): (unfused from pronephric glomerulus) ccm2<m201> ZDB-PUB-020402-11
- ccnc (cyclin C): (physical object quality) ki1Tg + MO2-ccnc ZDB-PUB-140524-3; (lacks all parts of type pronephric podocyte slit diaphragm) AB + MO1-ccnc ZDB-PUB-140524-3; (physical object quality) ki1Tg + MO1-ccnc ZDB-PUB-140524-3
- cd2ap (CD2 associated protein): (morphology) WT + MO1-cd2ap ZDB-PUB-160722-4
- cdh6 (cadherin 6): (structure) WT + MO1-cdh6 ZDB-PUB-070303-8; (unfused from pronephric glomerulus) WT + MO1-cdh6 ZDB-PUB-070303-8
- celsr3 (cadherin, EGF LAG seven-pass G-type receptor 3): (dilated) li1Tg + MO4-celsr3 (AB/TL) ZDB-PUB-240303-6; (spatial pattern) li1Tg + MO4-celsr3 (AB/TL) ZDB-PUB-240303-6
- cep290 (centrosomal protein 290): (cystic) WT + MO1-cep290 ZDB-PUB-060517-14
- cfap298 (cilia and flagella associated protein 298): (increased size) cfap298<tm304/tm304> ZDB-PUB-080124-12; (decreased thickness) cfap298<tm304/tm304> ZDB-PUB-070629-15
- clic5b (CLIC family member 5b): (decreased functionality) uf4Tg + MO3-clic5b ZDB-PUB-231018-54; (decreased functionality) uf4Tg + MO1-clic5b ZDB-PUB-231018-54
- cobl (cordon-bleu WH2 repeat protein): (cystic) EKW + MO1-cobl ZDB-PUB-101209-18
- col4a3 (collagen, type IV, alpha 3): (decreased functionality) WT + CRISPR1-col4a3 + CRISPR2-col4a3 + CRISPR3-col4a3 + CRISPR4-col4a3 ZDB-PUB-220622-39
- col4a4 (collagen, type IV, alpha 4): (decreased functionality) WT + CRISPR1-col4a4 + CRISPR2-col4a4 + CRISPR3-col4a4 + CRISPR4-col4a4 ZDB-PUB-220622-39
- crb2b (crumbs cell polarity complex component 2b): (permeability) WT + MO3-crb2b ZDB-PUB-090429-8; (permeability) WT + MO1-crb2b ZDB-PUB-090429-8; (physical object quality) ki1Tg + MO1-crb2b (TL) ZDB-PUB-110524-19; 1 more
- cxadr (CXADR cell adhesion molecule): (morphology) AB + MO1-cxadr ZDB-PUB-071210-42; (morphology) AB + MO2-cxadr ZDB-PUB-071210-42
- dbl: (malformed) dbl<m468> (AB) ZDB-PUB-990105-3; (cell distributed) dbl<m468> (AB) ZDB-PUB-990105-3; (flattened) dbl<m468> (AB) ZDB-PUB-990105-3; 4 more
- dnaaf1 (dynein axonemal assembly factor 1): (increased size) dnaaf1<hu255H/hu255H> (TL) ZDB-PUB-080414-5; (increased size) dnaaf1<tm317b/tm317b> ZDB-PUB-080124-12
- dnaaf11 (dynein axonemal assembly factor 11): (dilated) dnaaf11<fa20r/fa20r> ZDB-PUB-090429-9; (unfused from pronephric glomerulus) dnaaf11<fa20r/fa20r> ZDB-PUB-090429-9; (morphology) dnaaf11<tg238a/tg238a> ZDB-PUB-090429-9; 5 more
- dnaaf4 (dynein axonemal assembly factor 4): (decreased thickness) AB + MO1-dnaaf4 + MO2-dnaaf4 ZDB-PUB-130607-13
- dnaaf6 (dynein axonemal assembly factor 6): (dilated) dnaaf6<hi1392Tg/hi1392Tg> ZDB-PUB-181115-16
- dnm2b (dynamin 2b): (podocyte foot morphology) AB + MO1-dnm2b ZDB-PUB-170214-186; (increased permeability) AB/TL + MO1-dnm2b ZDB-PUB-181024-7
- dzip1l (DAZ interacting zinc finger protein 1 like): (cystic) li1Tg + MO1-dzip1l ZDB-PUB-170523-4; (dilated) li1Tg + MO1-dzip1l ZDB-PUB-170523-4; (cystic) li1Tg + MO2-dzip1l ZDB-PUB-170523-4; 3 more
- elmo1 (engulfment and cell motility 1 (ced-12 homolog, C. elegans)): (increased width) li1Tg + CRISPR1-elmo1 ZDB-PUB-161117-3
- emp2 (epithelial membrane protein 2): (lacks parts or has fewer parts of type pronephric podocyte podocyte foot) emp2<mi1007/mi1007>; mi1009Tg; rw0144Tg (AB) ZDB-PUB-150813-9; (lacks parts or has fewer parts of type pronephric podocyte podocyte foot) emp2<mi1008/mi1008>; mi1009Tg; rw0144Tg (AB) ZDB-PUB-150813-9
- epoa (erythropoietin a): (increased size) li1Tg + MO1-epoa ZDB-PUB-171206-3; (increased size) li1Tg + CRISPR1-epoa ZDB-PUB-171206-3; (apoptotic process increased occurrence) li1Tg + MO1-epoa ZDB-PUB-171206-3; 1 more
- epor (erythropoietin receptor): (increased size) li1Tg + CRISPR1-epor ZDB-PUB-171206-3; (apoptotic process increased occurrence) li1Tg + CRISPR1-epor ZDB-PUB-171206-3; (apoptotic process increased occurrence) li1Tg + MO1-epor ZDB-PUB-171206-3; 1 more
- exoc5 (exocyst complex component 5): (disorganized) WT + MO1-exoc5 ZDB-PUB-110517-8
- ezh2 (enhancer of zeste 2 polycomb repressive complex 2 subunit): (decreased distribution) ezh2<ul2/ul2>; li1Tg ZDB-PUB-241003-9
- ezrb (ezrin b): (cystic) TU + MO2-ezrb ZDB-PUB-160713-11
- foxc1a (forkhead box C1a): (physical object quality) ki1Tg + MO2-foxc1a ZDB-PUB-140524-3; (lacks all parts of type pronephric podocyte slit diaphragm) AB + MO2-foxc1a ZDB-PUB-140524-3; (lacks all parts of type pronephric glomerular capillary) AB + MO2-foxc1a ZDB-PUB-140524-3
- gli2a (GLI family zinc finger 2a): (increased amount) gli2a<ty119/ty119> ZDB-PUB-000824-1; (mislocalised laterally) gli2a<ty119/ty119> ZDB-PUB-000824-1
- grk4 (G protein-coupled receptor kinase 4): (cystic) li1Tg + MO3-grk4 ZDB-PUB-230223-65
- hdac5 (histone deacetylase 5): (anatomical region cystic) WT + MO4-hdac5 ZDB-PUB-180418-5
- hdgfl3 (HDGF like 3): (malformed) li1Tg + MO1-hdgfl3 ZDB-PUB-180530-3
- hnf1ba (HNF1 homeobox Ba): (increased distribution) hnf1ba<hi548Tg/hi548Tg> ZDB-PUB-011214-8
- hps1 (HPS1 biogenesis of lysosomal organelles complex 3 subunit 1): (damaged) lri500Tg + MO1-hps1 ZDB-PUB-191130-2; (glomerular endothelium fenestra decreased amount) lri500Tg + MO1-hps1 ZDB-PUB-191130-2
- hps3 (HPS3 biogenesis of lysosomal organelles complex 2 subunit 1): (damaged) lri500Tg + MO2-hps3 ZDB-PUB-191130-2
- hps4 (HPS4 biogenesis of lysosomal organelles complex 3 subunit 2): (damaged) lri500Tg + MO1-hps4 ZDB-PUB-191130-2
- hps5 (HPS5 biogenesis of lysosomal organelles complex 2 subunit 2): (damaged) lri500Tg + MO2-hps5 ZDB-PUB-191130-2; (glomerular endothelium fenestra decreased amount) lri500Tg + MO2-hps5 ZDB-PUB-191130-2
- ift46 (intraflagellar transport 46 homolog (Chlamydomonas)): (cystic) WT + MO2-ift46 ZDB-PUB-150301-13
- ift52 (intraflagellar transport 52 homolog (Chlamydomonas)): (cystic) ift52<ii003/ii003>; li1Tg ZDB-PUB-190507-5
- ift54 (intraflagellar transport 54): (cystic) traf3ip1<tp49d/tp49d> ZDB-PUB-151022-2
- inf2 (inverted formin 2): (hypoplastic) WT + MO1-inf2 ZDB-PUB-150619-3
- inpp5e (inositol polyphosphate-5-phosphatase E): (cystic) TU + MO1-inpp5e ZDB-PUB-160713-11
- invs (inversin): (pronephric tubule increased diameter) nk20aEt; nkuasgfp1aTg + MO2-invs ZDB-PUB-120628-4
- iqce (IQ motif containing E): (cystic) AB + MO1-iqce ZDB-PUB-190925-14
- iqgap2 (IQ motif containing GTPase activating protein 2): (increased size) li1Tg + MO2-iqgap2 ZDB-PUB-150711-12; (increased size) WT + MO4-iqgap2 ZDB-PUB-150711-12; (increased size) WT + MO2-iqgap2 ZDB-PUB-150711-12
- kdm4c (lysine demethylase 4C): (swollen) li1Tg + MO2-kdm4c ZDB-PUB-220827-21
- kif14 (kinesin family member 14): (cystic) kif14<sa24165/sa24165>; li1Tg ZDB-PUB-181103-10
- kif21a (kinesin family member 21A): (decreased amount) li1Tg + MO2-kif21a + MO4-tp53 ZDB-PUB-231107-6; (decreased amount) li1Tg + MO1-kif21a + MO4-tp53 ZDB-PUB-231107-6; (podocyte differentiation decreased process quality) AB/TL + MO1-kif21a + MO4-tp53 ZDB-PUB-231107-6; 1 more
- kirrel2 (kirre like nephrin family adhesion molecule 2): (morphology) WT + MO4-kirrel3l ZDB-PUB-111122-36
- lmx1ba (LIM homeobox transcription factor 1, beta a): (physical object quality) ki1Tg + MO1-lmx1ba ZDB-PUB-140524-3
- lmx1bb (LIM homeobox transcription factor 1, beta b): (lacks all parts of type pronephric podocyte slit diaphragm) AB + MO1-lmx1bb ZDB-PUB-140524-3; (physical object quality) ki1Tg + MO1-lmx1bb ZDB-PUB-140524-3
- mafba (MAF bZIP transcription factor Ba): (cystic) WT + MO1-mafba ZDB-PUB-150104-1
- magi2a (membrane associated guanylate kinase, WW and PDZ domain containing 2a): (cystic) WT + MO1-magi2a ZDB-PUB-150104-1
- myh9a (myosin, heavy chain 9a, non-muscle): (morphology) WT + MO1-myh9a ZDB-PUB-110823-5; (morphology) li1Tg + MO1-myh9a ZDB-PUB-110823-5
- nek8 (NIMA-related kinase 8): (cystic) nk20aEt; nkuasgfp1aTg + MO3-nek8 ZDB-PUB-120628-4; (pronephric tubule increased diameter) nk20aEt; nkuasgfp1aTg + MO3-nek8 ZDB-PUB-120628-4; (cystic) nk20aEt; nkuasgfp1aTg + MO2-nek8 ZDB-PUB-120628-4; 1 more
- noto (notochord homeobox): (mislocalised laterally) noto<n1/n1> (AB) ZDB-PUB-000824-1; (increased amount) noto<n1/n1> (AB) ZDB-PUB-000824-1; (malformed) noto<n1/n1> (AB) ZDB-PUB-000824-1
- nphp4 (nephronophthisis 4): (dilated) li1Tg + MO1-nphp4 ZDB-PUB-220429-16; (cystic) li1Tg + MO3-nphp4 + MO4-tp53 ZDB-PUB-110602-26
- nphs1 (NPHS1 adhesion molecule, nephrin): (podocyte foot absent) li4Tg + MO3-nphs1 ZDB-PUB-190604-6; (morphology) li4Tg + MO3-nphs1 ZDB-PUB-190604-6; (decreased size) li4Tg + MO3-nphs1 ZDB-PUB-190604-6; 3 more
- nphs2 (NPHS2 stomatin family member, podocin): (decreased size) WT + MO3-nphs2 ZDB-PUB-140213-9; (cystic) WT + MO3-nphs2 ZDB-PUB-150104-1
- nup133 (nucleoporin 133): (increased size) WT + MO2-nup133 + MO3-nup133 ZDB-PUB-190322-5; (podocyte foot morphology) WT + MO1-nup133 ZDB-PUB-181115-9; (hypoplastic) WT + MO1-nup133 ZDB-PUB-181115-9; 1 more
- ofd1 (OFD1 centriole and centriolar satellite protein): (morphology) WT + MO1-ofd1 ZDB-PUB-081031-7; (unfused from pronephric glomerulus) WT + MO1-ofd1 ZDB-PUB-081031-7
- osbpl7 (oxysterol binding protein-like 7): (morphology) lri500Tg + MO2-osbpl7 ZDB-PUB-240704-15; (morphology) lri500Tg + MO1-osbpl7 ZDB-PUB-240704-15
- osr1 (odd-skipped related transcription factor 1): (slit diaphragm absent) WT + MO2-osr1 ZDB-PUB-221115-26; (aplastic) AB/TU + MO2-osr1 ZDB-PUB-080915-23; (slit diaphragm decreased distribution) osr1<zf3911/zf3911> ZDB-PUB-221115-26; 1 more
- pals1a (protein associated with LIN7 1, MAGUK p55 family member a): (hypoplastic) pals1a<m520/m520> ZDB-PUB-121012-5; (morphology) pals1a<m520/m520> ZDB-PUB-121012-5; (lacks all parts of type pronephric glomerular capillary) pals1a<m520/m520> ZDB-PUB-121012-5; 2 more
- pax2a (paired box 2a): (aplastic) pax2a<tb21/tb21>; li1Tg ZDB-PUB-120127-1
- pdgfrb (platelet-derived growth factor receptor, beta polypeptide): (lacks all parts of type mesangial cell) pdgfrb<um148/um148> ZDB-PUB-210728-39
- pdx1 (pancreatic and duodenal homeobox 1): (increased length) li1Tg + MO1-pdx1 ZDB-PUB-220202-28; (increased width) li1Tg + MO1-pdx1 ZDB-PUB-161117-3; (increased length) pdx1<uh10/+>; li1Tg ZDB-PUB-220202-28; 3 more
- pkd2 (polycystic kidney disease 2): (increased distribution) li1Tg + MO3-pkd2 ZDB-PUB-160414-5; (decreased thickness) WT + MO6-pkd2 ZDB-PUB-080422-5; (morphology) WT + MO5-pkd2 ZDB-PUB-080826-10; 6 more
- pls3 (plastin 3 (T isoform)): (pronephric podocyte spatial pattern) WT + MO2-pls3 ZDB-PUB-210515-12
- podxl (podocalyxin-like): (hypoplastic) AB + MO1-podxl ZDB-PUB-140101-5
- ponzr1 (plac8 onzin related protein 1): (aplastic) WT + MO1-ponzr1 ZDB-PUB-120127-1; (aplastic) li1Tg + MO1-ponzr1 ZDB-PUB-120127-1; (aplastic) WT + MO2-ponzr1 ZDB-PUB-120127-1; 1 more
- prkceb (protein kinase C, epsilon b): (podocyte foot morphology) AB + MO1-prkceb ZDB-PUB-170214-186
- rabgef1 (RAB guanine nucleotide exchange factor (GEF) 1): (permeability) WT + MO1-rabgef1 ZDB-PUB-090429-8
- ralgps1 (Ral GEF with PH domain and SH3 binding motif 1): (permeability) WT + MO1-ralgps1 ZDB-PUB-090429-8
- rapgef2b (Rap guanine nucleotide exchange factor 2b): (permeability) WT + MO1-rapgef2b ZDB-PUB-090429-8
- ruvbl1 (RuvB-like AAA ATPase 1): (cystic) ruvbl1<hi1055bTg/hi1055bTg> (AB/TU) ZDB-PUB-171109-10
- sdc3 (syndecan 3): (lacks parts or has fewer parts of type glomerular basement membrane glomerular endothelium fenestra) AB + MO2-sdc3 ZDB-PUB-161215-21
- shroom4 (shroom family member 4): (cystic) li1Tg + MO1-shroom4 (AB/TL) ZDB-PUB-221116-7
- shy: (decreased thickness) shy<tf214a/tf214a> ZDB-PUB-070629-15
- six2a (SIX homeobox 2a): (morphology) WT + MO1-six2a ZDB-PUB-080306-31; (morphology) WT + MO2-six2a ZDB-PUB-080306-31
- six2b (SIX homeobox 2b): (spatial pattern) AB + MO1-six2b ZDB-PUB-231112-12; (increased distribution) AB + MO1-six2b ZDB-PUB-231112-12; (spatial pattern) AB + CRISPR1-six2b ZDB-PUB-231112-12; 1 more
- slc43a1a (solute carrier family 43 member 1a): (basement membrane increased thickness) WT + MO1-slc43a1a ZDB-PUB-090518-25; (basement membrane increased thickness) WT + MO2-slc43a1a ZDB-PUB-090518-25; (basement membrane disorganized) WT + MO1-slc43a1a ZDB-PUB-090518-25; 3 more
- sos2 (son of sevenless homolog 2 (Drosophila)): (spatial pattern) WT + MO1-sos2 ZDB-PUB-161207-4
- srgap2 (SLIT-ROBO Rho GTPase activating protein 2): (podocyte foot morphology) AB + MO1-srgap2 + MO4-tp53 ZDB-PUB-171216-3; (slit diaphragm disorganized) AB + MO1-srgap2 + MO4-tp53 ZDB-PUB-171216-3; (decreased amount) zf238Tg + MO1-srgap2 + MO4-tp53 ZDB-PUB-171216-3
- sulf1 (sulfatase 1): (morphology) WT + MO4-sulf1 ZDB-PUB-190821-4
- sulf2a (sulfatase 2a): (morphology) WT + MO2-sulf2a ZDB-PUB-190821-4
- tbc1d8b (TBC1 domain family member 8B): (retracted) tbc1d8b<sa999/sa999> ZDB-PUB-190122-3
- tjp1a (tight junction protein 1a): (slit diaphragm decreased amount) ki1Tg + MO1-tjp1a ZDB-PUB-190608-5
- tmem218 (transmembrane protein 218): (swollen) li1Tg + MO1-tmem218 + MO4-tp53 (AB/TL) ZDB-PUB-220210-4
- tmem234 (transmembrane protein 234): (hypoplastic) ki1Tg + MO1-tmem234 ZDB-PUB-150918-11; (cell decreased amount) ki1Tg + MO1-tmem234 ZDB-PUB-150918-11; (disorganized) ki1Tg + MO1-tmem234 ZDB-PUB-150918-11
- tmem63c (transmembrane protein 63C): (increased volume) li1Tg + CRISPR1-tmem63c ZDB-PUB-190323-8
- tnnt2a (troponin T type 2a (cardiac)): (separated from pronephric glomerulus) li1Tg + MO1-tnnt2a ZDB-PUB-140924-1; (disorganized) WT + MO1-tnnt2a ZDB-PUB-121012-5; (unfused from pronephric glomerulus) WT + MO1-tnnt2a ZDB-PUB-121012-5; 5 more
- tsc1a (TSC complex subunit 1a): (cystic) WT + MO1-tsc1a ZDB-PUB-081121-7
- usp40 (ubiquitin specific peptidase 40): (disorganized) WT + MO2-usp40 ZDB-PUB-170204-11; (cell junction decreased amount) WT + MO2-usp40 ZDB-PUB-170204-11
- vangl2 (VANGL planar cell polarity protein 2): (unfused from pronephric glomerulus) vangl2<m209/m209> ZDB-PUB-081031-7
- vcana (versican a): (lacks parts or has fewer parts of type glomerular basement membrane glomerular endothelium fenestra) AB + MO1-vcana ZDB-PUB-161215-21
- vegfaa (vascular endothelial growth factor Aa): (endothelial cell swollen) WT + MO10-vegfaa ZDB-PUB-170510-23; (morphology) WT + MO10-vegfaa ZDB-PUB-180228-4
- vhl (von Hippel-Lindau tumor suppressor): (increased size) vhl<hu2117/hu2117> ZDB-PUB-180119-1; (increased size) vhl<hu2081/hu2081> ZDB-PUB-180119-1; (swollen) li1Tg + MO2-vhl ZDB-PUB-150722-7; 6 more
- wlk: (cystic) wlk<m478> (AB) ZDB-PUB-990105-3; (flattened) wlk<m478> (AB) ZDB-PUB-990105-3
- wnt2ba (wingless-type MMTV integration site family, member 2Ba): (slit diaphragm decreased distribution) WT + MO3-wnt2ba ZDB-PUB-221115-26
- wnt5a (wingless-type MMTV integration site family, member 5a): (cystic) li1Tg + MO2-wnt5a ZDB-PUB-141210-11; (cystic) li1Tg + MO3-wnt5a ZDB-PUB-141210-11; (morphology) WT + MO2-wnt5a ZDB-PUB-141123-7; 3 more
- wt1a (WT1 transcription factor a): (unfused from pronephric glomerulus) li1Tg + MO5-wt1a ZDB-PUB-140712-2; (cystic) li1Tg + MO5-wt1a ZDB-PUB-140712-2; (poorly differentiated) li1Tg + MO5-wt1a ZDB-PUB-140712-2; 1 more
- wt1b (WT1 transcription factor b): (decreased amount) WT + MO1-wt1b ZDB-PUB-150104-1
- wtip (WT1 interacting protein): (cystic) AB + MO3-wtip ZDB-PUB-121210-8; (cystic) AB + MO2-wtip ZDB-PUB-121210-8
- zmynd10 (zinc finger, MYND-type containing 10): (cystic) WT + MO2-zmynd10 ZDB-PUB-130816-3; (cystic) WT + MO1-zmynd10 ZDB-PUB-130816-3
- znf703 (zinc finger protein 703): (absent) WT + MO1-znf703 ZDB-PUB-150904-15

Further genes annotated to more specific terms (18):
- apol1 (apolipoprotein L1)
- myo1cb (myosin Ic, paralog b)
- camk2g1 (calcium/calmodulin dependent protein kinase II gamma 1)
- prkci (protein kinase C, iota)
- plce1 (phospholipase C, epsilon 1)
- brca2 (BRCA2 DNA repair associated)
- myo1ca (myosin Ic, paralog a)
- npnta (nephronectin a)
- clvs2 (clavesin 2)
- tyro3 (TYRO3 protein tyrosine kinase)
- glcci1a (glucocorticoid induced 1a)
- aldh1a2 (aldehyde dehydrogenase 1 family, member A2)
- septin15 (septin 15)
- p4htmb (prolyl 4-hydroxylase, transmembrane b)
- schip1 (schwannomin interacting protein 1)
- hand2 (heart and neural crest derivatives expressed 2)
- hey2 (hes related family bHLH transcription factor with YRPW motif 2)
- shroom3 (shroom family member 3)
